# long nuclear microtubules protruding through nuclear envelope during interphase

Organism: Schizosaccharomyces pombe
Source: PomBase single-locus phenotype annotations

A physical cellular phenotype observed in the vegetative growth phase of the life cycle in which cells form nuclear microtubules during interphase of the mitotic cell cycle that are longer than normal, and are partially or completely surrounded by an extension of the nuclear envelope. These microtubules usually have one end in close proximity to a spindle pole body, and may puncture the nuclear envelope to extent into the cytoplasm.

Genes whose perturbation gives this phenotype (1):
- mto1 (gamma tubulin complex linker Mto1): mto1delta (deletion, microscopy) PMID:15772152

Identifier: FYPO:0004724
Synonyms: long nuclear microtubules during interphase, with nuclear envelope protrusion; long nuclear microtubules protruding through nuclear envelope at interphase; long nuclear microtubules protruding through nuclear envelope during interphase during vegetative growth; long nuclear microtubules protruding through nuclear envelope during mitotic interphase; nuclear envelope protrusion with long mitotic spindle microtubules protruding beyond SPB during interphase; nuclear envelope protrusion with long mitotic spindle microtubules protruding beyond SPB during interphase
Parent terms: is a long microtubules; is a nuclear envelope protrusion present during mitotic interphase
